Organism: Homo sapiens
Source: miEAA, NPInter mature

microRNAs (1):
- hsa-miR-31-5p

microRNA set: PCSK1N
